Abyssocottus korotneffi: curated Gene Ontology annotations
Source: UniProt-GOA
Evidence codes: ISS sequence or structural similarity

11-cis retinal binding (molecular function, GO:0005502)
- rho (Rhodopsin): enables, ISS

G protein-coupled photoreceptor activity (molecular function, GO:0008020)
- rho: enables, ISS

membrane (cellular component, GO:0016020)
- rho: located in, ISS

photoreceptor disc membrane (cellular component, GO:0097381)
- rho: located in, ISS

plasma membrane (cellular component, GO:0005886)
- rho: located in, ISS

G protein-coupled opsin signaling pathway (biological process, GO:0016056)
- rho: involved in, ISS

absorption of visible light (biological process, GO:0016038)
- rho: involved in, ISS

transducin-mediated opsin signaling pathway (biological process, GO:0141190)
- rho: involved in, ISS
